Organism: Homo sapiens
Source: miEAA, miRTarBase mature

microRNAs (20):
hsa-miR-122-5p, hsa-miR-1227-3p, hsa-miR-128-3p, hsa-miR-148a-5p, hsa-miR-181a-5p, hsa-miR-192-3p, hsa-miR-19a-5p, hsa-miR-19b-1-5p, hsa-miR-19b-2-5p, hsa-miR-2052, hsa-miR-2114-5p, hsa-miR-33a-3p, hsa-miR-409-3p, hsa-miR-4307, hsa-miR-455-5p, hsa-miR-4659a-3p, hsa-miR-4659b-3p, hsa-miR-4776-3p, hsa-miR-6875-3p, hsa-miR-98-5p

microRNA set: MOB3B
